Non-peptidase homologs (NPH)
Drosophila melanogaster, FlyBase gene groups

Identifier: FBgg0001481
Parent terms: subgroup of Pseudoenzymes (PSENZ)
Child terms with annotated genes: Cysteine-type non-peptidase homologs (C-NPH) (11); Serine-type non-peptidase homologs (S-NPH) (97); Threonine-type non-peptidase homologs (T-NPH) (18); Metallo-type non-peptidase homologs (M-NPH) (54)

Cysteine-type non-peptidase homologs (C-NPH) (11):
- ec (echinus)
- PAN2 (Poly(A)-binding protein-dependent poly(A) ribonuclease 2)
- Swim (Secreted Wg-interacting molecule)
- r (rudimentary)
- Hil (Hillarin)
- CG13423 (uncharacterized protein)
- CG6357 (uncharacterized protein)
- CG6337 (uncharacterized protein)
- CalpC (Calpain C)
- CG1503 (uncharacterized protein)
- Usp39 (Ubiquitin specific protease 39)

Serine-type non-peptidase homologs (S-NPH) (97):
Ace alpha-Est1 alpha-Est3 alpha-Est5 alpha-Est8 alpha-Est9 aqrs CG12869 CG13318 CG13527 CG14088 CG14717 CG14990 CG15046 CG15873 CG1632 CG17242 CG17572 CG18223 CG18420 CG18477 CG18478 CG18557 CG18563 CG2059
CG2082 CG30323 CG3088 CG3117 CG31199 CG31200 CG31205 CG31266 CG31267 CG31326 CG31780 CG31827 CG32833 CG32834 CG33127 CG33225 CG33460 CG33465 CG34129 CG34130 CG34171 CG34295 CG34436 CG34437 CG3505
CG40160 CG4259 CG42694 CG4271 CG43124 CG43125 CG4382 CG4477 CG45002 CG4650 CG4653 CG4793 CG4998 CG5390 CG5397 CG6067 CG6421 CG6426 CG6429 CG8586 CG8738 CG9377 CG9672 CG9673 CG9897
CG9997 Est-6 Gli Glt intr Jhedup Jheh1 Jheh2 Jheh3 kappaTry mas Nlg2 Nrt rho-5 scaf SPH93 sphe sphinx1 sphinx2 Tsf1 Tsf2 Tsf3

Threonine-type non-peptidase homologs (T-NPH) (18):
Prosalpha1 Prosalpha1R Prosalpha2 Prosalpha3 Prosalpha3T Prosalpha4 Prosalpha4T1 Prosalpha4T2 Prosalpha5 Prosalpha6 Prosalpha6T Prosalpha7 Prosbeta3 Prosbeta4 Prosbeta4R1 Prosbeta4R2 Prosbeta6 Prosbeta7

Metallo-type non-peptidase homologs (M-NPH) (54):
Ance-2, Ance-3, Ance-4, Ance-5, CG10576, CG11771, CG2111, CG32454, CG40470, CG42264, CG4467, CG5282, CG6071, CG6225, CG7573, CG8728, CG8945, CG9806, CSN6, dre4, frma, goe, loopin-1, mmd, Nepl10,
Nepl11, Nepl12, Nepl13, Nepl14, Nepl15, Nepl16, Nepl17, Nepl18, Nepl19, Nepl20, Nepl21, Nepl3, Nepl4, Nepl5, Nepl6, Nepl7, Nepl8, Nepl9, Prp8, Rpn8, S-Lap1, S-Lap2, S-Lap3, S-Lap4, S-Lap5,
S-Lap7, S-Lap8, Taf2, UQCR-C2
